negative regulation of lymphocyte activation
Rattus norvegicus, Gene Ontology annotations

Any process that stops, prevents, or reduces the frequency, rate or extent of lymphocyte activation.

Identifier: GO:0051250
Synonyms: down regulation of lymphocyte activation; down-regulation of lymphocyte activation; downregulation of lymphocyte activation
Parent terms: is a negative regulation of leukocyte activation; is a regulation of lymphocyte activation
Regulates: negatively regulates lymphocyte activation
Child terms with annotated genes: negative regulation of natural killer cell activation (14); negative regulation of lymphocyte differentiation (67); negative regulation of lymphocyte proliferation (97); negative regulation of T cell activation (147); negative regulation of B cell activation (36); negative regulation of immunological synapse formation (2)
Aspect: biological process
Evidence codes: ISO sequence orthology

Genes annotated directly (3):
- Mertk (MER proto-oncogene, tyrosine kinase): acts upstream of or within, ISO
- Tyro3 (TYRO3 protein tyrosine kinase): acts upstream of or within, ISO
- Axl (Axl receptor tyrosine kinase): acts upstream of or within, ISO

Further genes annotated to more specific terms (184):
Adora2a Anxa1 Arg1 Arg2 Ascl2 Atm Bank1 Bcl6 Bmp4 Btk Btla Btn2a2 Casp3 Cbfb Cbl Cblb Cd24 Cd274 Cd276 Cd300a Cd44 Cd69 Cd74 Cdkn2a Ceacam1
Cebpb Clec12a Clec4g Clnk Crtam Csk Ctla4 Ctsg Dapl1 Dlg1 Dlg5 Dtx1 Dusp22 Dusp3 Erbb2 Fas Fbxo7 Fcgr2b Fgl1 Fgl2 Fgr Flt3 Foxj1 Foxp3 Fyn
Gal Gimap5 Gli3 Glmn Gnrh1 Gpnmb Havcr2 Hfe Hlx Hmgb1 Hmgb3 Hspb1 Id2 Ido1 Ifnb1 Ifnl1 Ihh Il10 Il2 Il20rb Il2ra Il4 Il4i1 Il4r Ildr2
Inpp5d Irf1 Itch Jak3 Kng2 Lag3 Laptm5 Lax1 Lgals1 Lgals3 Lgals5 Lgals9 Lilrb4 LOC134485743 Loxl3 Lrrc32 Lst1 Lyn Mad1l1 Marchf7 Mdk Mill1 Mir181c Mir185 Mir21
Mir27a Mir30b Mnda Ndfip1 Nfkbid Nrarp Pag1 Parp3 Pawr Pdcd1 Pdcd1lg2 Pde5a Peli1 Pf4 Pglyrp1 Pglyrp2 Pglyrp3 Pglyrp4 Pibf1 Pkn1 Pla2g2a Pla2g2d Pla2g2f Pla2g5 Prdm1
Prdx2 Prkar1a Prnp Ptpn11 Ptpn2 Ptpn22 Ptpn6 Rag2 Rc3h1 Rc3h2 Rhbdd3 Ripor2 RT1-A2 RT1-Ba RT1-Bb RT1-Db1 RT1-M3-1 Runx1 Runx3 Samsn1 Scgb1a1 Scrib Sdc4 Sfrp1 Sftpd
Shh Skint2 Slc4a2 Smad7 Socs1 Socs5 Socs6 Sox11 Spn Stat5a Tarm1 Tbc1d10c Tbx21 Tgfb1 Tigit Tmem131l Tnfaip3 Tnfaip8l2 Tnfrsf13b Tnfrsf14 Tnfrsf21 Tnfsf18 Tnfsf4 Twsg1 Tyrobp
Ufl1 Vsig4 Vsir Vtcn1 Xcl1 Zbtb7b Zc3h12a Zc3h12d Zc3h8
